Organism: Homo sapiens
Source: Probes & Drugs

Targets (4):
- REP: inhibitor; covalent; biochemical pActivity 7.22
- CTSB (cathepsin B): biochemical pActivity 5.7
- CTSL (cathepsin L): biochemical pActivity 6.55
- CTSS (cathepsin S): biochemical pActivity 7.4

Compound: Analog of PF-835231
